Set: Chlorogenic Acid
Species: Homo sapiens
Database: Harmonizome dataset CTD Gene-Chemical Interactions
Description: A cinnamate ester obtained by formal condensation of the carboxy group of trans-caffeic acid with the 3-hydroxy group of quinic acid. It is an intermediate metabolite in the biosynthesis of lignin. (Chemical Entities of Biological Interest Ontology, CHEBI_16112)
Link: http://ctdbase.org/detail.go?type=chem&acc=D002726
Set type: chemical
Association: gene-chemical associations by manual literature curation
Measurement: association by literature curation

Genes (38):
CASP3, HMOX1, RELA, TNF, NQO1, CYP2E1, MGST1, NOS2, BAX, GSTA1, JUN, SLC22A2, UGT1A10, PTGS2, NFKBIA, ACHE, UGT1A3, LCAT, HMGCR, ABCC1, NFKBIB, TLR4, NFE2L2, UGT1A8, BAMBI,
MAPK3, MAP2K4, UGT1A7, MAPK14, LPL, MAPK1, ALB, MYD88, ABCC2, TYR, CCND1, PCNA, ACTA2
